Organism: Homo sapiens
Source: Harmonizome dataset HMDB Metabolites of Enzymes
Set type: metabolite
Association: protein-metabolite associations by manual literature curation
Measurement: association by literature curation

Genes (34):
LPL PNLIPRP1 LIPA LIPE DGAT1 LIPC MGLL P4HB MOGAT2 MOGAT3 SLC27A1 PNLIPRP2 DGAT2 APOA5 CPT1B APOE PNPLA4 CEL APOB PNPLA3 PLB1 CES1 CETP LIPF APOC3
PNLIP MTTP CD36 LIPG MOGAT1 APOA1 APOA4 CPT2 CPT1A

Gene set: TG(20:4(5Z,8Z,11Z,14Z)/22:2(13Z,16Z)/22:6(4Z,7Z,10Z,13Z,16Z,19Z))
Link: http://www.hmdb.ca/metabolites/HMDB54241
